Organism: Rattus norvegicus
Source: Gene Ontology annotations
Aspect: cellular component
Evidence codes: IDA direct assay; IEA electronic annotation; ISO sequence orthology

Genes annotated directly (6):
- Vangl2 (VANGL planar cell polarity protein 2): located in, IEA; ISO
- Dnaaf11 (dynein axonemal assembly factor 11): is active in, ISO
- Adcy3 (adenylate cyclase 3): located in, IDA PMID:26934374
- Myo7b (myosin VIIb): located in, ISO
- Gnal (G protein subunit alpha L): located in, IDA PMID:26934374
- Snx10 (sorting nexin 10): located in, ISO

GO term: apical cytoplasm
The region of the cytoplasm located at the apical side of the cell. Used in reference to animal polarized epithelial cells.
Identifier: GO:0090651
Parent terms: is a cellular anatomical structure; part of cytoplasm; part of apical part of cell
